Organism: Homo sapiens
Source: Enrichr library PheWeb 2019
Set type: genes mapped to variants associated with a trait
Resource: http://pheweb.sph.umich.edu/

Genes (26):
- KANK1 (KN motif and ankyrin repeat domains 1)
- ASPH (aspartate beta-hydroxylase)
- TSNARE1 (t-SNARE domain containing 1)
- CACNB2 (calcium voltage-gated channel auxiliary subunit beta 2)
- TIAL1 (TIA1 cytotoxic granule associated RNA binding protein like 1)
- POSTN (periostin)
- DCDC2C (doublecortin domain containing 2C)
- MEGF6 (multiple EGF like domains 6)
- IGFL1 (IGF like family member 1)
- CACNA2D4 (calcium voltage-gated channel auxiliary subunit alpha2delta 4)
- DMAC1 (distal membrane arm assembly component 1)
- SDHAF3 (succinate dehydrogenase complex assembly factor 3)
- TLN2 (talin 2)
- NUP153 (nucleoporin 153)
- RPL38 (ribosomal protein L38)
- NXN (nucleoredoxin)
- PCDH11X (protocadherin 11 X-linked)
- SLC6A15 (solute carrier family 6 member 15)
- CD70 (CD70 molecule)
- DIAPH2 (diaphanous related formin 2)
- DUSP10 (dual specificity phosphatase 10)
- MGMT (O-6-methylguanine-DNA methyltransferase)
- RPL10L (ribosomal protein L10 like)
- MTPAP (mitochondrial poly(A) polymerase)
- ST14 (ST14 transmembrane serine protease matriptase)
- COL23A1 (collagen type XXIII alpha 1 chain)

Gene set: Infection/inflammation of internal prosthetic device; implant; and graft
